ABpraapaaa
Caenorhabditis elegans, WormBase anatomy annotations

embryonic cell

Identifier: WBbt:0005888
Parent terms: is a embryonic cell

Genes expressed here (6):
- alr-1 (Homeobox ARX homolog alr-1): WBPaper00040986 | enriched, WBPaper00061340
- egl-18 (Putative transcription factor egl-18): WBPaper00004833
- elt-6 (Transcription factor elt-6): WBPaper00004833
- fkh-4 (Forkhead box protein fkh-4): WBPaper00040986 | enriched, WBPaper00061340
- hcp-3 (Histone H3-like centromeric protein hcp-3): enriched, WBPaper00061340 | uncertain, WBPaper00005281
- ten-1 (EGF-like domain-containing protein;Teneurin-1;Tox-GHH domain-containing protein): WBPaper00025239

Genes expressed here: WBPaper00040986 (4):
myrf-2 nhr-171 rbm-26 zip-8

Genes expressed here: enriched, WBPaper00061340 (297):
R04A9.9, mboa-3, mix-1, tir-1, skr-21, C01A2.1, lelo-2, lsy-22, xpd-1, Y34B4A.2, fah-1, lir-1, lipl-7, frl-1, B0464.9, coh-1, T19B4.5, Y116F11A.6, ced-8, ret-1, cutl-9, pxd-1, Y17G9B.11, cdl-1, Y46G5A.8,
unc-33, rec-1, cdk-1, Y94H6A.3, cya-1, ctf-18, rei-1, skr-19, C45B11.9, E01G4.5, C08B11.9, htz-1, W04A8.1, cutl-29, C05E11.6, F47H4.2, fbxb-75, T05A7.3, lsm-5, F53E4.1, rnr-2, sap-49, unc-130, pigs-1, knl-2,
unc-84, bath-10, C08F1.6, klp-19, fbxb-74, let-4, cdk-4, C17E4.20, ncbp-2, ceh-32, fbxb-93, F37D6.4, Y22D7AL.6, Y65A5A.1, ttll-4, spig-12, smu-2, Y37E3.30, his-24, nuaf-1, tads-1, enee-1, C01F6.14, F53A2.1, set-15,
srlf-31, capg-2, fbxb-62, F54E7.9, efhd-1, ham-2, sri-67, F14B8.6, gphr-2, Y17G7B.21, taf-7.2, tiam-1, mis-12, R13A5.11, Y106G6H.16, F39C12.1, arl-5, Y53F4B.43, str-162, srf-5, hpo-9, T26A8.4, hmg-1.1, C39B5.2, sas-5,
K08E5.5, Y50E8A.5, nhr-35, bmk-1, C54D10.10, cutl-24, nlp-66, W04A8.4, C32B5.15, wrm-1, T27F7.12, fbxb-2, ceh-43, sfxn-2, ifbp-1, hcp-1, T24C4.2, C07A12.18, rmif-2, F14B8.5, fbxb-37, fbxb-1, Y46G5A.7, duxl-1, kmo-2,
pals-34, bath-9, C09F9.1, cyb-1, mzt-1, ddr-2, cacn-1, flh-3, his-72, trip-4, kbp-2, C17G1.5, F54H12.5, fbxb-85, sqv-5, mom-5, F56A8.4, prdx-2, F46E10.2, cdk-7, fbxb-102, chaf-1, col-132, cyk-4, B0464.6,
gpx-5, F36H5.8, sym-1, gcna-1, F10E9.11, sgo-1, lrp-2, ZK355.2, fbxb-40, fbxc-51, nosr-1, gmap-1, cec-5, ify-1, nhr-25, div-1, C17H12.3, Y64G10A.7, C16E9.2, W03G11.4, snr-3, Y69A2AR.28, dph-1, fbxb-66, atg-9,
hmg-1.2, nop-1, tebp-1, C28G1.2, pole-2, C47D12.4, ced-4, T18D3.1, slt-1, cpt-6, C08F1.10, fkb-7, cav-1, hlh-2, Y51H7C.15, Y45G5AM.7, spr-1, T23G5.3, B0285.3, C16C4.18, cst-1, cir-1, F26F4.8, top-2, ref-2,
R03H10.2, rsa-2, cutl-3, smp-1, Y43F8B.2, cpg-20, Y75B8A.18, T09B9.1, bed-2, trul-1, C33A11.2, C16D9.6, cfz-2, cutl-20, T05H4.11, F36H5.4, tcl-2, Y52B11A.12, C16A3.6, srh-274, sup-26, fbxb-63, inx-2, Y43F4A.1, igcm-3,
ntl-9, cyp-31A2, hmg-11, C17H12.12, pdi-2, ugt-59, ulp-2, T04G9.4, ekl-6, hil-3, F45D3.2, ZK1053.4, T21E12.5, F36H5.13, ZK643.2, sas-7, F52B5.7, fbxb-101, gpx-3, Y82E9BR.17, ncam-1, pab-2, mua-3, T16A1.10, fbxb-10,
T05F1.4, Y71F9AL.7, C06E7.4, cutl-25, ces-2, F53B3.5, citk-2, R04A9.7, knl-1, F59B2.8, lin-26, T05A7.7, rba-1, mdt-9, nrfl-1, epg-2, K07H8.2, sox-2, cutl-16, cpf-1, Y71A12B.15, F40G9.6, Y52B11A.20, T05D4.2, W08A12.3,
T28B8.1, hpl-2, rnr-1, hrpa-1, dhs-27, ppm-1.G, sys-1, gadr-5, F44F1.6, hcp-4, ZK909.6, pop-1, dex-1, sld-5, atz-1, K02B7.3, F23F1.4, C54D10.9, fbxb-54, hil-2, vav-1, kal-1
